Telmisartan Action Pathway
Mus musculus, PathWhiz, Enrichment Map gene sets

Identifier: PW000284
Note: members projected from human orthologs

Genes (6):
Ace, Agt, Agtr1a, Gnaq, Gnb1, Gng2
